# ZNF471 (zinc finger protein 471)

Organism: Homo sapiens
Source: ChEA3, Enrichr query co-occurrence library
Content: the 300 genes that most often appear with the factor in gene lists submitted for enrichment analysis

Co-occurring genes (297):
ZNF667, EGR1, COLEC11, CXCL10, ZFP28, DLEC1, ZNF528, CHD6, ZNF135, LPAR1, DDR2, FGFR1, LRIG1, PTP4A3, ZSCAN18, DPYSL2, ZNF91, SLIT2, HOOK2, ZNF43, PCDHB16, LCOR, ZNF347, RUNX1T1, CADPS2,
PXDN, PDPK1, SERPINB8, CPA4, PEG3, PDK4, DMD, OSER1, ZBTB20, ZNF610, TXNIP, FLRT2, AFF3, PCDHGA5, NBEA, CLSTN2, FN1, IGFBP5, PCDH9, GHR, ZNF83, ZNF415, FMO4, HECA, RORA,
AURKB, ZNF493, NCOA3, FZD9, NPRL3, EFEMP1, NEGR1, NFIX, DDX11, SFRP1, ZNF677, CYBRD1, SLIT1, LIFR, ZBTB16, SMIM29, ZNF577, ZNF568, ZNF439, ZNF354C, BCL2, DCLK1, ZNF780B, CREBRF, SOX9,
CFH, ZNF470, CYP21A2, PLCB4, FAT4, NFIB, TNS1, SSPN, CNTN1, ZNF606, TP53INP1, CDH19, TMOD2, ARRDC3, ZNF404, AHNAK, SGK3, CNTN4, ABCB1, SLC7A11, LOXL2, FAM13C, SYTL2, ZNF793, DST,
PDE4B, NR3C2, TLL1, PDGFD, FBN1, KIT, ANK3, PIK3R1, PLAG1, PCDH7, SYNE1, XAF1, EDIL3, LPP, PLPPR3, SSBP2, SLC8A1, ZNF608, ZNF626, SEMA6D, CPAMD8, POPDC1, EPAS1, ADGRV1, VSIG2,
TMEM47, SGK1, MYLK, ZNF160, MITF, ARID5B, PALM, NEDD4L, PIGU, GUCY1A1, SORBS2, MPPED2, MEST, TCF7L2, THBS1, NKTR, AKAP12, SOX11, ZNF704, ABCA1, MN1, MAF, FOS, ZNF117, KDR,
ITGA8, IGF1R, RNF150, RBMS3, GAS7, ZNF132, AKR1B1, GRIK5, KCNMA1, PDZD2, ARHGAP42, ZNF682, ZEB2, KLF4, SESN3, NAP1L3, LAMA2, LGALS12, NTRK2, PRKG1, SCN9A, SVEP1, PMEL, ITGB8, LYST,
VCAN, CYP1B1, ZNF506, METAP1, SOX6, HIF3A, ZFPM2, ADAMTS1, COL3A1, TINAGL1, MLF2, SENP7, BOC, GFRA1, OLFML2A, S1PR1, N4BP2L1, IGFBP7, LPL, ADAMTSL3, ZNF681, PLCB1, BDNF, ZFP14, FAT3,
ZNF844, KLF12, PLCL1, CPE, RPS6KA6, ANGPT1, SVIL, KLF9, ABCA8, PCDH10, PCDH18, BCL11A, JAM2, PRKN, DUSP12, ZNF585A, ZNF540, PDGFRA, CGNL1, PYGO1, CPED1, ZNF521, ZNF549, ALDH1A3, CAVIN2,
SYNPO2, SDK1, RYR2, ZNF880, SERPINF1, RELN, NPTX2, PDE1C, ID4, SORBS1, ACTA2, ZNF300, ZNF429, SEMA5A, COL5A1, CD36, ABCC9, CALD1, CDH13, CDH11, ATM, CLK4, AKAP6, COL14A1, PTPRS,
MRTFA, PTGFR, LNX1, SEMA3C, TGFBR3, SOX5, AQP1, CCND2, ZIK1, PSD3, HOOK3, NRP1, C1D, SELENOP, DPYSL3, PPP1R3C, METAP2, ZNF253, ZNF879, ZNF835, ZNF154, PBX1, FRZB, CREB5, ADAM12,
AHR, MAMDC2, ZNF737, INTU, MFAP4, CRISPLD1, ZFP37, CRMP1, COL12A1, NOVA1, PIEZO2, ADD3, MME, PLA2R1, TSHZ2, MECOM, SEMA3E, ZNF711, EBF1, FBLN5, ID2, ROBO1
